Organism: Homo sapiens
Source: Gene Ontology annotations
Aspect: biological process
Evidence codes: IMP mutant phenotype

Genes annotated directly (1):
- PAX8 (paired box 8): involved in, IMP PMID:15356023

GO term: regulation of thyroid-stimulating hormone secretion
Any process that modulates the frequency, rate or extent of thyroid-stimulating hormone secretion.
Identifier: GO:2000612
Synonyms: regulation of thyroid stimulating hormone secretion; regulation of TSH secretion
Parent terms: is a regulation of peptide hormone secretion
Regulates: regulates thyroid-stimulating hormone secretion
